renal tubular acidosis
Drosophila melanogaster, Alliance of Genome Resources disease annotations

A renal tubular transport disease characterized by the accumulation of metabolically produced acids with elevated plasma chloride, hyperchloremic metabolic acidosis.

Identifier: DOID:14219
Parent terms: is a renal tubular transport disease; is a Acidoses
Child terms with annotated genes: proximal renal tubular acidosis (1); autosomal recessive osteopetrosis 3 (1); Distal Renal Tubular Acidosis (5)
Evidence codes: IEA electronic annotation

Associated genes (10):
- Ae2 (Anion exchanger 2): implicated via orthology, IEA based on BOR1 (Sce), SLC4A1 (Hsa), Slc4a1 (Mmu) | marker via orthology, IEA based on Slc4a1 (Rno)
- Amt (Ammonium transporter): implicated via orthology, IEA based on MEP2 (Sce)
- CtsB (Cathepsin B): marker via orthology, IEA based on Ctsb (Rno)
- Ndae1 (Na[+]-driven anion exchanger 1): implicated via orthology, IEA based on SLC4A4 (Hsa); IEA based on BOR1 (Sce), Slc4a4 (Mmu)
- Vha100-1 (Vacuolar H[+] ATPase 100kD subunit 1): implicated via orthology, IEA based on ATP6V0A4 (Hsa); IEA based on Atp6v0a4 (Mmu), VPH1 (Sce)
- Vha100-2 (Vacuolar H[+] ATPase 100kD subunit 2): implicated via orthology, IEA based on VPH1 (Sce); IEA based on ATP6V0A4 (Hsa)
- Vha100-3 (Vacuolar H[+] ATPase 100kD subunit 3): implicated via orthology, IEA based on ATP6V0A4 (Hsa); IEA based on Atp6v0a4 (Mmu), VPH1 (Sce)
- Vha100-4 (Vacuolar H[+] ATPase 100kD subunit 4): implicated via orthology, IEA based on ATP6V0A4 (Hsa); IEA based on Atp6v0a4 (Mmu), VPH1 (Sce)
- Vha100-5 (Vacuolar H[+] ATPase 100kD subunit 5): implicated via orthology, IEA based on Atp6v0a4 (Mmu), VPH1 (Sce); IEA based on ATP6V0A4 (Hsa)
- Vha55 (Vacuolar H[+]-ATPase 55kD subunit): implicated via orthology, IEA based on VMA2 (Sce); IEA based on ATP6V1B1 (Hsa)

Further genes annotated to more specific terms (1):
- CAH1 (Carbonic anhydrase 1)
